# dilated cardiomyopathy 1G

Organism: Homo sapiens
Source: Rat Genome Database disease ontology annotations
Evidence codes: EXP inferred from experiment; IAGP association of genotype and phenotype; ISS sequence or structural similarity

A dilated cardiomyopathy that has material basis in mutation in the TTN gene on chromosome 2q31.

Genes annotated directly (2):
- DSP (desmoplakin): IAGP from ClinVar PMID:25741868
- TTN (titin): EXP from CTD; IAGP from ClinVar; IAGP from OMIM; 23 more

Identifier: DOID:0110430
Synonyms: CMD1G
Parent terms: is a monogenic disease; is a dilated cardiomyopathy
